iModulon: FruR iModulon
Species: Vibrio natriegens ATCC 14048
Database: iModulonDB, dataset precise104
Regulator: FruR
Function: Fructose utilization
Category: Carbon source utilization
Overlap with the known regulon: precision 80%, recall 100%
Method: independent component analysis of an RNA expression compendium
Expression variance explained: 0.53%

Member genes:
- PN96_RS20685: FdhF/YdeP family oxidoreductase [Energy production and conversion]
- FruR (PN96_RS21190): catabolite repressor/activator [Transcription]
- fruB (PN96_RS21195): fused PTS fructose transporter subunit IIA/HPr protein [Carbohydrate transport and metabolism]
- fruK (PN96_RS21200): 1-phosphofructokinase [Coenzyme transport and metabolism]
- fruA (PN96_RS21205): PTS fructose transporter subunit IIBC [Carbohydrate transport and metabolism]
